GO term: insulin receptor binding
Species: Xenopus laevis
Database: Gene Ontology annotations
Description: Binding to an insulin receptor.
Identifier: GO:0005158
Parent terms: is a signaling receptor binding
Aspect: molecular function
Evidence codes: IEA electronic annotation; ISS sequence or structural similarity

Genes annotated directly (6):
- irs4.S (insulin receptor substrate 4 S homeolog): enables, IEA; ISS
- irs2.L (insulin receptor substrate 2 L homeolog): enables, IEA
- irs1.S (insulin receptor substrate 1 S homeolog): enables, IEA
- irs4.L (insulin receptor substrate 4 L homeolog): enables, IEA
- pik3r1.S (phosphoinositide-3-kinase regulatory subunit 1 S homeolog): enables, ISS
- irs1.L (insulin receptor substrate 1 L homeolog): enables, IEA; ISS
